18757322-TableS3
Homo sapiens, Harmonizome dataset GeneSigDB Published Gene Signatures

Study: PMID:18757322
Link: http://genesigdb.org/genesigdb/signaturedetail.jsp?signatureId=18757322-TableS3
Set type: PubMedID
Association: gene-PubMedID associations by PubMedID of publication reporting gene signature
Measurement: association by data aggregation

Genes (497):
MBTPS1, KDM3A, RBL2, KIAA0513, PKP4, NREP, TDRD7, DCAF6, ZNF277, SNX10, ACAA2, MSMB, SAP18, CHST15, THADA, BCL2, TMT1A, KANSL1L, MYB, PCTP, ALDH6A1, PTPN2, KHNYN, HMGCL, DDX43,
TNFRSF11B, DZIP3, C14orf93, NAGPA, GRB14, BET1, PRCP, MT1X, NEDD4L, NR2C1, RAI2, FUCA1, FXYD3, CYBRD1, UBE3B, NAT1, FYCO1, TRMT1L, STON1, YPEL5, CHST12, CADM1, DIRAS2, NRIP1, ATP7A,
ELF3, DET1, FEZ1, KRCC1, PIGP, ITM2B, RALGPS1, SNX1, APAF1, BAMBI, PDCD4, PBXIP1, POLR2M, HERC6, ATP2B4, PLCL1, PSD4, IGBP1, REXO2, H2BC21, RRAGB, RALBP1, OSER1, CD302, RAPGEF4,
PTCH1, BBS10, ABCD4, TOM1L1, STXBP3, MANBA, CITED2, SIDT2, ITGB5, GOLGB1, SUSD6, FOXN3, TYRP1, ARID4A, DNAAF1, GTF2IRD2B, POF1B, NBAS, RSRP1, TFPI, BIK, BNIP3L, SYNRG, H3C12, WDR45,
TSPAN12, MAOA, WIPI2, SMPDL3A, MKRN1, GOLPH3L, LETMD1, NEK11, JADE3, CEP63, UPK1A, EXOC1, SLC35E2B, CD55, ARB2A, KIZ, INPP5K, WASHC2C, LRIG1, GALC, SLC1A2, ANG, PIK3C3, SP110, RESF1,
COQ8A, BBC3, ORAI3, SYF2, KIFAP3, ELOVL2, SPTLC2, DRAM1, TRIM8, TMEM94, ERMAP, RAB29, GLRX, POT1, PCSK6, HECA, OPN3, SH3BP5, SMARCE1, COL9A3, PNRC1, MATN2, ERBB4, H2BC5, MME,
SLC27A6, LDLRAD4, CRYL1, AKAP9, WDR19, FAM114A1, WIPI1, RTN2, IGSF3, JAK1, TAF1D, H2AC19, MLPH, PARVA, LMBRD1, DHX40, NMI, EXD2, PEX1, CTR9, LMCD1, ARID5B, ZNF318, KLHL24, ACADSB,
ALDH7A1, ING4, RBMX, HLA-DQB1, ICE2, RHOBTB1, LMO2, EIF4A2, SH3YL1, PIGV, CDK19, PEX11A, ADCY1, SEPTIN10P1, TPP1, TBC1D5, SIRT1, CTNND1, NCOA2, VAV3, SPATA7, ZNF33B, FBXL4, SORL1, HTR2C,
NCOA4, C1GALT1C1, NDRG1, RNF103, H2AC6, ZFYVE26, WDR70, RUFY1, MYOF, DIO1, MXI1, GABARAPL3, TMEM106B, TBC1D15, VRK3, C2CD5, COL21A1, DPY19L4, ZNF345, NUDT2, ZBED8, NR3C1, DIAPH2, KCNN2, VPS4B,
FAM149B1, FBXO3, RAB9A, SERPINB1, DYNC2H1, OPTN, EIF2AK1, PDK2, RFX5, H2BC8, SP100, BBOF1, PIK3CA, ZHX2, WASHC3, KDM7A, NR2F2, TGFBI, AQP3, SPSB3, ATP8A2, SLC24A3, C1orf115, SOCS1, CTSF,
PRUNE1, SPRY1, ERBB3, B3GALT4, GPRC5A, PINK1, XPC, REPS2, CAV1, TCEAL1, GPR137B, ZNF32, PSD3, TIMP3, LTA4H, PTGER4, SOCS2, ADAM2, YPEL1, GLUL, KIF3C, SLC35D2, GNS, FANCF, MNT,
PLIN2, DNAAF4, RIN2, ACKR3, CAPN9, TRIM2, CCNG1, RBM7, EHHADH, PLSCR4, TMEM187, SNORA11, TMEM135, ARMCX1, QKI, PCNX4, H2AC8, APEX1, FOS, SLC24A1, MET, ZBTB10, SGMS1, ATXN3, SELENOP,
RLN2, ACAT1, VPS41, FBN2, EPHX2, CYP26B1, CEP68, OTULINL, GABARAPL2, ZNF302, RCBTB2, GRN, PROS1, APPL2, HBP1, TMEM254, PPOX, PAH, APPBP2, EFHD1, MYCL, PMPCB, H2AC25, ALDH3A2, TBC1D9,
CTDSP2, SERINC1, TTC23, SGK3, AUH, KCNJ8, HSD17B6, PLK2, PNRC2, NELL2, BRWD1, FXR1, PLPP3, ZKSCAN4, GMPR2, IL1R1, CRIPT, LARGE1, UBE2I, APBB2, NME5, PBX1, NNT, TRAPPC6A, EFCAB11,
CBLB, LGALS8, DCAF11, PGCKA1, VSIG10, PGM3, CNOT8, BTG1, CXCR4, SLC29A3, FGF13, TSG101, FZD2, ATG14, INSR, SLC2A10, KCNMA1, PTPN13, PCMTD2, EAPP, PIK3IP1, MAP2K6, NBR1, COMMD9, ADARB1,
PRMT2, ANKRA2, TPK1, ULK2, PHF3, COPB1, RNASE4, ADD3, BPTF, RB1CC1, RETREG2, FAM110B, MINDY1, GNA14, TTC33, TBC1D19, PTGER3, ATP8A1, MAP3K8, HNMT, LAMB1, MAGED2, BCL6, FOXO1, H2BC4,
BDH2, ZNF280D, FRAT2, CCDC28A, GTF2A1L, THNSL1, SECISBP2L, RCBTB1, FMO5, EFNA1, CRYZL1, CAMK2G, OSBPL9, LIMA1, PMP22, PPT1, THG1L, FAM111A, RSBN1, ZDHHC7, ZNF350, IRF1, ACSS3, PALMD, CTC-338M12.4,
JHY, ARHGAP32, FRAT1, ANK3, MIA3, KDM5B, CPD, OFD1, CLMN, TACC1, MCCC1, CAND1, CAST, RAB40B, FGFR2, FAXDC2, TMEM131L, PARP4P2, BLNK, ERCC5, MED23, CCNG2, FHL1, MARCHF8, WIPF1,
SCUBE2, SYCP2, FRY, KLHDC2, IL6ST, BBS9, OSBPL1A, BRD8, N4BP2L1, TRIM13, RETREG1, SELENBP1, TCF7L1, H1-2, MTUS1, NEK7, LANCL1, BEX4, H2AC17, MT1F, IP6K2, TMEM59, HSD17B11, NFIB, NPY1R,
GUSB, SOS2, GSAP, IRS2, SOX3, IRS1, MARF1, GLT8D1, NPY5R, ST6GALNAC2, WDR48, PPP1R3D, ANKRD10, RWDD2A, DEPTOR, CUL4B, RAMP1, ZNF394, DYNC2LI1, HEATR6, ZNF227, IFITM1
